Vibrio vulnificus YJ016: curated Gene Ontology annotations
Source: UniProt-GOA
Evidence codes: EXP inferred from experiment; IDA direct assay; IGI genetic interaction; IPI physical interaction; ISS sequence or structural similarity

DNA-binding transcription repressor activity (molecular function, GO:0001217)
- VVA1198 (Transcriptional regulator): enables, IPI with RefSeq:NC_005140.1 PMID:21956110

GTP cyclohydrolase II activity (molecular function, GO:0003935)
- VVA0006 (Riboflavin biosynthesis protein VVA0006): enables, IGI with UniProtKB:P0A7I7 PMID:25431972

glycerol kinase activity (molecular function, GO:0004370)
- glpK (Glycerol kinase): enables, ISS

hydrolase activity, hydrolyzing N-glycosyl compounds (molecular function, GO:0016799)
- VVA0006: enables, IDA PMID:25431972

identical protein binding (molecular function, GO:0042802)
- VVA1599 (Dehydrogenase): enables, IPI with UniProtKB:Q7MBY8 PMID:23311896

protein homodimerization activity (molecular function, GO:0042803)
- hemF (Oxygen-dependent coproporphyrinogen-III oxidase): enables, ISS

ribonucleoside triphosphate phosphatase activity (molecular function, GO:0017111)
- VV0708 (Inosine/xanthosine triphosphatase): enables, ISS

transaldolase activity (molecular function, GO:0004801)
- tal (Transaldolase): enables, ISS

transcription cis-regulatory region binding (molecular function, GO:0000976)
- VVA1198: enables, IPI with RefSeq:NC_005140.1 PMID:21956110

carbohydrate derivative metabolic process (biological process, GO:1901135)
- VVA0006: involved in, IDA PMID:25431972

glycerol metabolic process (biological process, GO:0006071)
- glpK: involved in, ISS

negative regulation of DNA-templated transcription (biological process, GO:0045892)
- VVA1198: involved in, EXP PMID:21956110

riboflavin biosynthetic process (biological process, GO:0009231)
- VVA0006: involved in, IGI with UniProtKB:P0A7I7 PMID:25431972

cytoplasm (cellular component, GO:0005737)
- sdhE (FAD assembly factor SdhE): located in, ISS

plasma membrane (cellular component, GO:0005886)
- malF (Maltose/maltodextrin transport system permease protein MalF): located in, ISS
- malG (Maltose/maltodextrin transport system permease protein MalG): located in, ISS

protein-DNA complex (cellular component, GO:0032993)
- VVA1198: part of, IPI with RefSeq:NC_005140.1 PMID:21956110
